Organism: Homo sapiens
Source: ChEA3 tissue library, hematopoietic
Content: genes co-expressed with the factor in samples of this tissue

Co-expressed genes (300):
NKX2-3, HOMER3, IRX5, HOXB3, SPNS2, AVPR1A, RHPN1, TRGC1, TMEM164, PLXNB1, VIM, CHPF2, CD99, MDFI, NETO1, CPD, ZNF219, CCDC85A, AADACP1, H3-3B, RP11-666F17.2, SELENOP, OSBPL5, DMXL2, DUSP10,
TRGJP, MAMDC2, LRATD1, GNA15, CAT, ATP8B4, TRAV28, SMIM17, RPL26, HOXA9, JUN, TRGJP2, COL4A5, FTO, RPS24, CPXM1, WASH5P, H2BC21, CEBPA, HOXA6, AKT1, HOXB4, GMDS, KLF13, TBC1D9B,
MBOAT7, RNASE12, RALGDS, H1-10, PCGF3, RP11-618I10.1, ETS2, KDM5C, HOXA5, TRGC2, WDR86, INPPL1, ANXA1, USP20, CPA3, SPN, HAL, HSH2D, BAHCC1, AC124914.3, DDX17, VSTM2L, CICP14, RNF220, ITPRID2,
LTBP1, MYO15B, ARHGEF2, PTTG1IP, PI15, LZTS2, STK26, SLC38A10, FGFRL1, RP11-488L18.4, HOXA11, LENG8, PBXIP1, RHOXF1P2, AHNAK, MAPK8IP3, RP11-1212A22.1, PLPPR3, GPC4, ST3GAL4, KLF6, FGF10, MEX3B, PKD1P1, TRGV1,
PCSK4, HNRNPL, PPP1R26, TPM4, TMEM259, SNRNP70, ACIN1, TRGJP1, IRF2BP2, NCR2, RP11-959F10.6, DYRK1A, HOXB1, SLC25A29, HOXA10, FIGNL2, GPSM1, PLCG2, AKAP17A, ARHGAP4, PDCD1, MARCKSL1P1, MSI2, MTA1, SUGP2,
MEGF6, ACTR1B, H1-4, TSC22D3, HHEX, PER1, ZNF768, RPL7AP10, GRIK5, NUMA1, CFD, RUNX1, ATF3, RPS4X, SLC9A3, RP11-958N24.1, MAN2C1, SLC24A3, GAL3ST2, RPL10A, MCL1, ZXDC, PIK3R1, RFX8, RIMBP3C,
ERF, SFPQ, MXD4, TNRC18, ELF4, RPL12, RPL23AP42, MLLT6, NEU4, TPPP, CLSTN3, ACTN4, DPY19L2, PRSS57, AMD1, P2RY4, EEF2, SERTAD2, ATN1, SYTL1, FOSL2, ZDHHC8, PIEZO1, ZNF354B, MGAT4B,
CORO1B, TRBV8-2, ABHD2, HOXB2, ESYT2, LRCH4, ANAPC2, UBE2E1, CHMP4BP1, NFIX, HDAC10, ARFGAP1, DENND11, C2CD4B, CUL7, PELI1, JUND, MYO18A, WDR45B, GOLGA8B, NPEPL1, ZNF512B, DUSP8P1, SSH3, KRT17P2,
PBX3, CDHR5, PDE3B, CCDC188, NEURL4, NPTX2, LA16C-4G1.4, TRBV6-7, ACAP3, RP11-677N16.1, BCL2L2, VAT1, CHD3, TMEM123, DDX39B, MAP3K1, RPL32, FLT3, ADAMTS14, RPL17, FREY1, OS9, ODF4, NEK10, UBALD1,
PI4KA, CNTROB, HOXB8, SF1, TGOLN2, CSNK1G2, CLIP2, PTGFR, RPL37, BRD2, NR5A1, RIN3, CARD9, LIMD2, MED13L, GRIFIN, PNP, DSC2, GCGR, UBQLN1, ACADVL, TRA2B, CTC-281F24.5, FBRS, NUFIP2,
GIGYF1, SEC61A1, DLG4, FZR1, EWSR1, RP11-495P10.4, DCAF15, IGHD3-10, CABIN1, CREG1, SLC26A1, ARMH1, H2AC20, IGKV1-22, PNPLA2, MAFK, KLC1, SH3GL1P3, CERS6, VPS51, SBF1, KRT17P6, CIRBP, DOCK2, LDB1,
SDF4, ZDHHC1, FNDC3B, RP11-958N24.2, CITED2, PROK2, EREG, ZNF316, ZDHHC20, RALY, DDI1, MADD, LMNA, RASAL3, RELA, GOLGA8A, TUBGCP6, TPT1, SPATA2L, NRXN2, RPL22, RRBP1, TNFRSF4, IRX3, LAMP1

Transcription factor: FOXC1 (forkhead box C1)
